Organism: Homo sapiens
Source: Enrichr library Orphanet Augmented 2021
Set type: genes associated with a disease
Resource: http://www.orphadata.org/

Genes (101):
- AHI1 (Abelson helper integration site 1)
- AK9 (adenylate kinase 9)
- AKAP6 (A-kinase anchoring protein 6)
- AKAP9 (A-kinase anchoring protein 9)
- ANKRD36 (ankyrin repeat domain 36)
- ANKRD36B (ankyrin repeat domain 36B)
- ANKRD36C (ankyrin repeat domain 36C)
- ASH1L (ASH1 like histone lysine methyltransferase)
- ASTN2 (astrotactin 2)
- ATRX (ATRX chromatin remodeler)
- C8orf34 (chromosome 8 open reading frame 34)
- CACNA1A (calcium voltage-gated channel subunit alpha1 A)
- CAPS2 (calcyphosine 2)
- CC2D2A (coiled-coil and C2 domain containing 2A)
- CCDC122 (coiled-coil domain containing 122)
- CCDC144A (coiled-coil domain containing 144A)
- CCDC180 (coiled-coil domain containing 180)
- CCDC30 (coiled-coil domain containing 30)
- CDKL5 (cyclin dependent kinase like 5)
- CEP112 (centrosomal protein 112)
- CEP126 (centrosomal protein 126)
- CEP290 (centrosomal protein 290)
- CFAP221 (cilia and flagella associated protein 221)
- CFAP54 (cilia and flagella associated protein 54)
- CFAP69 (cilia and flagella associated protein 69)
- CFAP70 (cilia and flagella associated protein 70)
- CPLANE1 (ciliogenesis and planar polarity effector complex subunit 1)
- CSPG4P12 (chondroitin sulfate proteoglycan 4 pseudogene 12)
- CSTPP1 (centriolar satellite-associated tubulin polyglutamylase complex regulator 1)
- CYP46A1 (cytochrome P450 family 46 subfamily A member 1)
- DCDC1 (doublecortin domain containing 1)
- DNAH7 (dynein axonemal heavy chain 7)
- DNAI4 (dynein axonemal intermediate chain 4)
- DNAL1 (dynein axonemal light chain 1)
- DYNC2H1 (dynein cytoplasmic 2 heavy chain 1)
- DZIP3 (DAZ interacting zinc finger protein 3)
- EFCAB6 (EF-hand calcium binding domain 6)
- EFHC1 (EF-hand domain containing 1)
- EML6 (EMAP like 6)
- EPB41L4A (erythrocyte membrane protein band 4.1 like 4A)
- FAM227A (family with sequence similarity 227 member A)
- FAM228B (family with sequence similarity 228 member B)
- FBXL2 (F-box and leucine rich repeat protein 2)
- FRRS1L (ferric chelate reductase 1 like)
- FTO (FTO alpha-ketoglutarate dependent dioxygenase)
- GRM7 (glutamate metabotropic receptor 7)
- HYDIN (HYDIN axonemal central pair apparatus protein)
- ICA1L (islet cell autoantigen 1 like)
- IFT38 (intraflagellar transport 38)
- IFT80 (intraflagellar transport 80)
- INTU (inturned planar cell polarity protein)
- KCNJ6 (potassium inwardly rectifying channel subfamily J member 6)
- KIAA1328 (KIAA1328)
- KIF3A (kinesin family member 3A)
- KIF6 (kinesin family member 6)
- KPNA5 (karyopherin subunit alpha 5)
- LRP2BP (LRP2 binding protein)
- LRRC49 (leucine rich repeat containing 49)
- MAGI2 (membrane associated guanylate kinase, WW and PDZ domain containing 2)
- MBD5 (methyl-CpG binding domain protein 5)
- MIGA1 (mitoguardin 1)
- MIPOL1 (mirror-image polydactyly 1)
- MRTFB (myocardin related transcription factor B)
- MYO9A (myosin IXA)
- NEGR1 (neuronal growth regulator 1)
- NEK1 (NIMA related kinase 1)
- NEK10 (NIMA related kinase 10)
- NEK5 (NIMA related kinase 5)
- NPHP1 (nephrocystin 1)
- NWD1 (NACHT and WD repeat domain containing 1)
- ODF2L (outer dense fiber of sperm tails 2 like)
- OPHN1 (oligophrenin 1)
- PLCE1 (phospholipase C epsilon 1)
- PLEKHA5 (pleckstrin homology domain containing A5)
- REV3L (REV3 like, DNA directed polymerase zeta catalytic subunit)
- RGS22 (regulator of G protein signaling 22)
- RIMS1 (regulating synaptic membrane exocytosis 1)
- RPAP2 (RNA polymerase II associated protein 2)
- RPGRIP1L (RPGRIP1 like)
- RUFY2 (RUN and FYVE domain containing 2)
- RYR3 (ryanodine receptor 3)
- SANBR (SANT and BTB domain regulator of CSR)
- SCD5 (stearoyl-CoA desaturase 5)
- SERTAD4BP (SERTA domain containing 4B, pseudogene)
- SLC7A14 (solute carrier family 7 member 14)
- SPATA17 (spermatogenesis associated 17)
- SPATA6L (spermatogenesis associated 6 like)
- SPEF2 (sperm flagellar and cilia associated 2)
- SYNE1 (spectrin repeat containing nuclear envelope protein 1)
- TBC1D32 (TBC1 domain family member 32)
- TCTN1 (tectonic family member 1)
- TMEM232 (transmembrane protein 232)
- TMEM67 (transmembrane protein 67)
- TOGARAM1 (TOG array regulator of axonemal microtubules 1)
- TTBK2 (tau tubulin kinase 2)
- TTLL7 (tubulin tyrosine ligase like 7)
- WDPCP (WD repeat containing planar cell polarity effector)
- WDR19 (WD repeat domain 19)
- ZBTB20 (zinc finger and BTB domain containing 20)
- ZNF471 (zinc finger protein 471)
- ZNF483 (zinc finger protein 483)

Gene set: Monomelic amyotrophy ORPHA:65684
